# increased embryonic neuroepithelium apoptosis

Organism: Mus musculus (genes given as human orthologs)
Source: Harmonizome dataset MPO Gene-Phenotype Associations
Set type: phenotype
Association: gene-phenotype associations from phenotyping studies of knockout mice
Measurement: association by various assays depending on phenotype

increase in the number of cells of the embryonic neuroepithelium undergoing programmed cell death (Mammalian Phenotype Ontology, MP_0012701)

Genes (15):
AMBRA1, APH1A, BRD2, DAXX, GJC1, HLA-DOA, KAT14, KDM2B, KRAS, LMO4, NCSTN, PAX3, TCOF1, TULP3, VCL

Link: http://www.informatics.jax.org/searches/Phat.cgi?id=MP:0012701
